GO term: indole-3-acetaldehyde oxidase activity
Species: Arabidopsis thaliana
Database: Gene Ontology annotations
Description: Catalysis of the reaction: H2O + indole-3-acetaldehyde + O2 = (indol-3-yl)acetate + H+ + H2O2.
Identifier: GO:0050302
Parent terms: is a aryl-aldehyde oxidase activity
Aspect: molecular function
Evidence codes: EXP inferred from experiment; IDA direct assay; IEA electronic annotation

Genes annotated directly (6):
- AO1: enables, IDA PMID:10739959; IEA
- AT1G14130 (2-oxoglutarate (2OG) and Fe(II)-dependent oxygenase superfamily protein): enables, IDA PMID:27651492
- AT1G14120 (2-oxoglutarate (2OG) and Fe(II)-dependent oxygenase superfamily protein): enables, IDA PMID:27651492
- AAO3 (abscisic aldehyde oxidase 3): enables, IDA PMID:10972874; IEA
- AAO2 (aldehyde oxidase 2): enables, IEA
- AO4 (aldehyde oxidase 4): enables, EXP PMID:19297586; IEA
